sperm mitochondrial sheath assembly
Canis lupus familiaris, Gene Ontology annotations

The assembly and organization of the sperm mitochondrial sheath, the tightly packed helical sheath of ATP-producing mitochondria restricted to the midpiece of the sperm flagellum.

Identifier: GO:0120317
Parent terms: is a cellular component assembly; part of sperm flagellum assembly
Aspect: biological process
Evidence codes: IEA electronic annotation

Genes annotated directly: involved in, IEA (4):
- ARMC12 (armadillo repeat containing 12)
- CFAP65 (cilia and flagella associated protein 65)
- GK2 (glycerol kinase 2)
- TBC1D21 (TBC1 domain family member 21)
